GO term: Spemann organizer formation
Species: Homo sapiens
Database: Gene Ontology annotations
Description: Formation of the specialized region on the dorsalmost side of the embryo that acts as the main signaling center establishing the vertebrate body plan.
Identifier: GO:0060061
Synonyms: Spemann's organizer formation; Spemann-Mangold organizer formation
Parent terms: is a anatomical structure formation involved in morphogenesis; part of developmental induction
Aspect: biological process
Evidence codes: IBA biological aspect of ancestor; IDA direct assay; IEA electronic annotation; ISS sequence or structural similarity

Genes annotated directly (3):
- C12orf43 (chromosome 12 open reading frame 43): involved in, IBA
- FZD5 (frizzled class receptor 5): involved in, IDA PMID:9054360
- WNT1 (Wnt family member 1): involved in, ISS; IEA
